# hsa-miR-371-3p

Organism: Homo sapiens
Source: Enrichr library TargetScan microRNA 2017
Set type: predicted targets of a microRNA
Resource: http://www.targetscan.org/

Genes (962):
PNMA8A SLC6A19 OR2H1 BCL2L13 PLCB2 WBP2NL PHF1 SYNM LRRC20 CTPS1 C22orf46P CCDC85C PTGDR2 UBA2 MTFMT RHOBTB2 GSG1 FBXO21 GNL3L SMC1A VAX1 ADAM22 TRIM67 SS18L1 TOB1
CCNE2 PPP2CA CTDSPL2 RSL24D1 SLC35D1 C19orf38 NCDN MOB4 DRC8 GPI PRDX6 FEZ2 TIMP2 ST8SIA3 HMOX1 LHX6 PLEKHG4B TRIOBP FSTL4 WIPF2 TYK2 ANXA10 MXD4 C10orf55 TPI1
TFAP4 RSPO4 PKD1L1 ZBTB10 KIR3DL3 UBE2R2 HOXC11 ZSCAN25 GLIS2 RASL10B CAPN1 STK17B NUFIP2 UBN1 BPGM DDX31 KSR1 EYA3 SOS1 LRRC31 SLC12A7 MECP2 SECISBP2L NANP CPSF7
TBC1D8B CDC42BPB PDCD1LG2 ZNF286A FRMD4B SEMA7A LYPD6 BRPF1 DNAJC15 NRIP1 SLC23A1 TMPRSS13 CACNB3 LMOD1 ZNF275 RIMS4 SPOCK2 PSIP1 TRIM44 JAK1 CHST15 TMEM212 HNRNPC EXOC8 R3HDM2
TUB TMEM25 TBCD LIMCH1 ZYG11B HOMEZ CCDC186 HIF1AN MSRB2 USF2 GPR39 PLEKHM3 RAB38 PPCDC ATP2A2 RBM8A AVPR1A PARM1 ARPP21 MS4A10 HDHD5 PIPOX NPM1 TTC39A ARHGEF7
ATP6V1E1 SAR1B UNK ZNF24 PACS2 RGMB HYCC2 AMER1 NFATC2 TRPM8 BCL11A CRHR1 QPRT SREK1IP1 DPH3 ZNF804A RNF180 C1QTNF3 SPECC1L C1QTNF2 ATG12 DOK6 CDH2 EPN3 TMEM101
ZKSCAN8 PCGF3 KIR2DL3 ZNF106 PNLIPRP3 RNF220 PLXNB2 UBTD1 EFHC1 HSPA5 PCDHB16 RAI1 TSPAN33 C1orf198 IFRD2 SLC16A10 CCDC184 TBC1D10C PPM1E HNF4G TCERG1L LMLN PRAMEF17 NUAK1 NAALADL1
RIMKLA ART4 MAP6D1 STRBP SEC24A MUC7 UBE2W F2R MBLAC2 CFAP161 RAI14 FRMD8 TRIM56 UBR7 ALX4 IPO5 GTF2H5 THSD4 SERPINB5 ADCY1 KCNJ10 NRXN2 DNAL1 SPATA31D3 ADIPOR2
CAMKV SYT2 HSD17B13 ZKSCAN1 VPS13D FAM120A2P SF3B3 MAP7D3 PPP1R12B PBX1 F2RL2 TRDN ATG4B NR1D2 ADH5 ASB6 GRIN2A NT5DC3 DHX33 SSTR5 TMED10 CDO1 TLK2 MCC OSR1
PANK3 MRPS25 TP63 FGF5 COL4A4 PDE8B AKT2 CHRNA3 PREPL RAB36 INKA2 ACBD3 HUNK YRDC CYBRD1 DENND6B C12orf75 PTGIS CELF1 AARD SPATA6 MGAT4A SYT1 TMEM236 LMBR1
HACD2 TPK1 FBXW10B PCNT NOTUM ANKRD7 EPHA10 TP53I13 CPNE9 RAB6C DUSP26 SEC14L2 TIPE2 EPHA1 VPS28 ARFIP1 NFATC1 TMEM242 SEC62 PDPR AMOTL1 GABBR2 LGALS8 CDS2 OSBPL2
FBN2 KCNJ13 TMOD2 PTCD1 SAMD12 FLT1 CTC1 MYO6 PFN2 GRIA4 ZNF704 LDLRAD2 NAGA INPP5B MOB3A FAM167A MAPK8IP3 PLEKHO2 APMAP SLC5A12 DLL1 GNG12 IFNA21 FBXL3 PPIE
ZNRF3 MORN4 WSCD2 SRGAP3 ARL4A LINC02915 MRS2 CDC42EP3 SP7 N4BP2 BTBD9 CCDC88B LYRM2 C19orf48P KCNC1 EPM2AIP1 ATP6V0D2 RAB27B DNALI1 CYB561D1 LACC1 EMILIN3 EPS15 PCYOX1 SLC1A4
PDS5A ELAVL3 RPRM SCN4B TVP23B KATNIP ALDH3A2 PXT1 TBC1D30 COPS6 CA5B TNFSF8 NFYA CNNM2 TADA1 KY MBNL3 SLC1A2 PITX2 POF1B FCRL1 HEPHL1 A1CF NPLOC4 TBC1D3
USP12 NFKBIB C6orf120 LPGAT1 ZBTB8B SPATA31D4 ZNF648 CCDC13 NKPD1 RAB35 ARHGAP20 UBE2O TNFRSF11A ZHX3 RASAL1 CCDC149 FMNL3 SCNM1 CC2D2B WDR19 ZFP3 TADA2B ACVR1C UBXN6 UHRF1
SRXN1 CXADR AKIP1 ZNF576 SPN ADD1 MAU2 ZNF530 BPNT2 JPH3 OPA3 ANKRD9 GJA4 ZBTB7A SORCS3 KLHL25 NOX4 MYO5A MAGEB6 FAAP100 BRWD1 PRKCB ZFAND5 KCNT1 TLCD2
EZH1 MMS22L TRIM35 POP1 MTMR12 PAFAH1B1 IKBKG FAT4 MYSM1 CHRM2 GNPNAT1 HPCAL4 PLD6 PTAFR RND1 HAND2 SLC25A34 NIPA1 SPATS2L CXCL12 LCOR GDAP2 LHFPL2 USP37 AP1M1
RPS6KL1 MRTFB SMAP1 ZNF831 PDP2 POLR2K ZBTB6 SMYD1 CXCL10 TMEM169 SPRN LY75-CD302 SSTR1 CARD10 PHF8 ELFN2 GPR155 UBE2H FOXK1 NINJ1 TET3 PRR14L VANGL1 ZNF213 CALN1
PLAGL2 FAM110B IFNA16 SLC1A1 RNF213 SHISA2 CR2 PXN MARVELD1 GRIA3 DGKG HEPH CDKN1A SLC22A23 IL10RB NCMAP AARS2 ZBTB24 TRAPPC8 SCARF1 ZNRF1 SPRYD3 PTGR3 NEMP2 CMTM4
SBDS L2HGDH SOCS4 CLIC5 URB1 SLC30A9 WWC2 C16orf82 ANKRD20A3P UNC13A HTR7 CMPK1 BACE1 DLG2 SRSF3 PGM2L1 COLGALT1 CAMSAP1 SC5D USP46 NTM ZBED4 ABCG4 CFTR SUSD2
SARM1 CARD9 DRC4 ZNF513 CPD RRP1 KIF13A RAB5B NUDCD3 BMF RUNX1 HSP90AA1 IFNA4 MICAL3 GPAT4 PI4KB SMO IRAK3 LPP ATP9A DAZAP1 ALPK3 GOLGA3 SYNGR1 PAPOLG
AK3 VCP BMPR2 YIPF3 UBASH3B THBS3 BNIP5 HES6 SUPT16H FCGR1A TVP23C ZNF286B ZMIZ2 BORA ECE1 ZNF618 EYA1 MXRA7 SNAI3 KPNA6 FBXL18 HEPACAM MAPK6 CDHR1 IRF1
PTPRT GABRB2 SRCIN1 NTN1 VEPH1 CLEC11A SLC35A3 SELENOI INPP5A PHF2 OR51E2 ZSWIM4 MIER2 CEP85L IFITM5 SLC37A1 KIR3DL2 C8orf44-SGK3 KIR2DL4 HELZ HOOK3 PIGK TBC1D24 NR3C2 USH2A
MXD1 GABRA4 SLC22A3 FAM53B STRIP2 PTPRB GAA PRKCH ODF2L IFNA2 ELL2 PAFAH1B2 MTRF1L BRCA1 NSD1 SOX4 ANAPC16 DBH EGLN1 KMT2E B4GALT6 NAA40 SAP18 CCDC62 XYLT1
LARP1 ALS2CL TMEM200B RGS6 MAST4 PRMT2 KLF12 ZNF529 BEND4 EHHADH CHD7 EGFLAM ZNF793 SEC22C DNAJC27 KLHDC7A FEZF1 STARD3 DCAF15 TCAP IP6K1 NELL2 MTR SRP9 TAF8
SEMA3C BAALC LHFPL6 UCHL5 STX12 MCRIP1 ARHGAP32 ASAP1 ARK2C MALT1 RAB4A SFMBT2 PDE1B SH3TC2 AKAP13 PHACTR1 GFOD1 GMNC PPARD HARS1 FOXD2 SLFNL1 SHOX2 SLC37A4 DOT1L
FBXL14 ATXN1 GOLGA1 CCDC137 MOB1B PFN4 IL6ST ARAP2 GATAD1 EPHA3 ZNF41 AFF1 PHC1 VPS53 RASSF5 KL ZDHHC23 CCR9 SLC14A1 TSPAN9 ZSWIM6 TMEM182 GJD4 ARX ABI1
ARIH1 ZNF417 GJC1 ZC3HAV1 LHPP CSRNP3 PTBP3 DHX15 UBXN7 UQCC1 BCL11B EMCN STS AP2A1 MYO9B CCL22 KRTAP10-12 SLC38A2 TMC5 CLOCK MRI1 PHKG2 GABRE FBLN1 NAV1
PDLIM4 ARSJ MAN2A2 SNPH LRP8 PPP1R37 SMTNL2 STX4 SERINC2 SLC37A2 NES PPP6R2 CDK6 SMARCAD1 CD302 SCN2A CHURC1-FNTB SLC6A1 TSPAN17 FAM131B C17orf100 ZNF678 DGAT1 SLC9A2 GABARAP
ADCY6 ZBTB42 MAP3K14 TMEM150C NTRK2 PLBD1 C2orf72 PAPSS2 CIMAP3 FAM13A TP53RK PSMG3 ZNF787 REM2 KLF13 NCAM1 VAPB SLC28A1 ZBTB21 DDAH1 TRIM37 ATP6V1G3 UBR5 DNASE2 AGO1
KNCN EGR4 GPR180 ZBTB41 NRBP1 CRACD ENTREP3 TPPP CASC3 C15orf62 LUZP1 ZNF445 ASPH NSD3 LYSMD4 TNFRSF13C CACNG8 GDE1 AKAP6 SPRED1 RAB13 FAM13B SGK3 MRPL30 FBXL20
NPAS2 TRIM72 RDH13 CXCR1 STIM2 CSTPP1 CACNA1D TLN2 ZC3H12B ZBTB20 FRAS1 SWAP70 LANCL1 RAB3B ABL1 INHBE WNT7B WASF2 ZBTB5 THAP3 KRTCAP3 KMO SLC6A15 KCNJ2 HOXB4
TFDP2 MBD6 ATP8B4 UGT3A1 FAM163A SAMD5 SPATA16 ZNF202 HIC1 ST6GAL2 APOL6 SLC24A1 IFNA17 FAM20B H6PD CALHM2 IGF2BP1 NIBAN1 STEAP2 ACSM2A PLEKHF2 WNT10A SEMA3D TCTA PIEZO1
GALNT10 PLA2G12A LRRC14 RET IRAG1 RNF43 FGFR1 SLC35E2B EFHD2 PRKCE MKNK2 TMEM218 YTHDC1 SLC36A1 BANK1 NSD2 FNTB ZNF517 ABCD3 KIF1B PDE5A EHBP1L1 CTSV YIPF6 DNLZ
NAA30 BMPR1B PPP2R5C AK4 TTYH3 RHEBL1 AHCYL2 ZNF451 ZNF2 PRDM2 PRLR CDKAL1 DES RBAK TBC1D3H SNED1 TNFSF12 RIC8B ARGFX KCNN3 ST3GAL4 COX15 CNDP2 GATD1 ETV7
CHML PPIL6 BTBD7 S100B GALNT17 ZNF385A KCNJ12 AIFM2 MYT1L MCUR1 C19orf12 GJB5 PLCB4 SLC29A4 SENP7 BRWD3 UNC13B ALDH7A1 LELP1 FOXD1 FOXO3 TSPAN11 CDON KLHDC4 IFNA8
ACVR2B C5AR2 KLK10 ZNF75A ULK3 HADHA SLITRK4 LZTS1 CFAP97 SRSF12 PDCD7 BTAF1 TTYH1 CYP39A1 LTBP2 AREL1 TRABD GSTM2 RNF149 SV2B DCLK1 CPOX PRKAG3 LRPPRC RAB22A
BDH2 WNT3A RAD18 AQP2 CEP170B TOMM20 AWAT2 MTUS2 HOXC13 PPP2R3A FCRL5 IFNA10 PALM2AKAP2 REEP1 BCLAF3 SFT2D2 ATP5MF-PTCD1 ADAMTSL5 TRAF7 CMC4 DMP1 WDR33 PGBD5 CDR2L ARMC8
GATAD2B VCL ZC3H4 HDDC2 KCNQ3 ATP13A3 RAB6B DSC2 DCTN5 GAPT NAT9 PTGFRN
